cAMP/PKA signal transduction
Bos taurus, Gene Ontology annotations

An intracellular signaling cassette that starts with production of cyclic AMP (cAMP) by adenylate cyclase (either transmembrane or soluble), which activates protein kinase A, and ends with activation of downstream effectors such as the transcription factor CREB that further transmit the signal within the cell.

Identifier: GO:0141156
Synonyms: cAMP/PKA signaling cassette
Parent terms: is a intracellular signaling cassette
Aspect: biological process
Evidence codes: IBA biological aspect of ancestor; IEA electronic annotation

Genes annotated directly (3):
- ATF1 (activating transcription factor 1): involved in, IBA
- CREB1 (cAMP responsive element binding protein 1): involved in, IBA
- CREM (cAMP responsive element modulator): involved in, IBA

Genes annotated directly: involved in, IEA (7):
- AKAP12 (A-kinase anchoring protein 12)
- CREBBP (CREB binding protein)
- EDN1 (endothelin 1)
- EDNRA (endothelin receptor type A)
- SCN11A (sodium voltage-gated channel alpha subunit 11)
- SFN (stratifin)
- SRCAP (Snf2 related CREBBP activator protein)
